GOCC_CORE_TFIIH_COMPLEX_PORTION_OF_HOLO_TFIIH_COMPLEX
Homo sapiens, MSigDB 2026.2.Hs, GO cellular component

core TFIIH complex portion of holo TFIIH complex

Exact source: GO:0000438

Members (5):
GTF2H2, GTF2H2C, GTF2H2C_2, GTF2H3, GTF2H4
